Relations of Homo sapiens SLAMF7 in MSigDB transcription factor motif sets, through Pathway Commons

SLAMF7 has its expression controlled by TCF3.